Organism: Drosophila melanogaster
Source: FlyEnrichr library GO Biological Process GeneRIF Predicted zscore
Set type: genes predicted for the term from their co-expression with genes already linked to it

Genes (57):
Nup358, pod1, sstn, Acn, psq, dlp, Ino80, Top2, Cp190, Spt6, XNP, hang, zld, glo, E(bx), Wnt5, DIP2, Gug, nito, sdk, N, wde, Kdm5, BRWD3, Polr2A,
Chro, mask, east, disp, shg, Tnks, CtBP, chif, Sirt1, Sfmbt, fs(1)h, jing, Set8, lola, ADD1, skd, Girdin, pzg, Taf1, CoRest, Ptp69D, hop, Mi-2, enok, rump,
PDZ-GEF, rno, mbt, kis, Mgtor, nej, Nup153

Gene list: neuroblast differentiation (GO:0014016)
